modification-dependent protein catabolic process
Drosophila melanogaster, Gene Ontology annotations

The chemical reactions and pathways resulting in the breakdown of a protein or peptide by hydrolysis of its peptide bonds, initiated by the covalent modification of the target protein.

Identifier: GO:0019941
Synonyms: modification-dependent protein breakdown; modification-dependent protein catabolism; modification-dependent protein degradation; modification-dependent proteolysis; modification-initiated protein catabolic process; modification-initiated protein catabolism
Parent terms: is a protein catabolic process; is a modification-dependent macromolecule catabolic process
Child terms with annotated genes: ubiquitin-dependent protein catabolic process (335); oxidation-dependent protein catabolic process (1)
Aspect: biological process
Further genes annotated only to more specific terms: 336
Evidence codes: IBA biological aspect of ancestor

Genes annotated directly: involved in, IBA (7):
CG11700, CG12725, Nedd8, RpL40, RpS27A, Ubi-p5E, Ubi-p63E
